# regulation of oocyte maturation

Organism: Danio rerio
Source: Gene Ontology annotations
Aspect: biological process
Evidence codes: IMP mutant phenotype

Any process that modulates the frequency, rate or extent of oocyte maturation.

Genes annotated directly (2):
- oxr1a (oxidation resistance 1a): acts upstream of or within, IMP PMID:32987694
- inha (inhibin subunit alpha): acts upstream of or within, IMP PMID:33045050

Further genes annotated to more specific terms (1):
gper1

Identifier: GO:1900193
Parent terms: is a regulation of cell maturation; is a regulation of reproductive process
Regulates: regulates oocyte maturation
Child terms with annotated genes: negative regulation of oocyte maturation (1)
